chemical synaptic transmission, postsynaptic
Homo sapiens, Gene Ontology annotations

The part of synaptic transmission occurring in the post-synapse: a signal transduction pathway consisting of neurotransmitter receptor activation and its effects on postsynaptic membrane potential and the ionic composition of the postsynaptic cytosol.

Identifier: GO:0099565
Synonyms: postsynaptic process involved in chemical synaptic transmission
Parent terms: is a cell surface receptor signaling pathway; is a nervous system process; part of chemical synaptic transmission
Child terms with annotated genes: excitatory postsynaptic potential (55); inhibitory postsynaptic potential (9)
Aspect: biological process
Evidence codes: IEA electronic annotation

Genes annotated directly: involved in, IEA (17):
- CHRNA5 (cholinergic receptor nicotinic alpha 5 subunit)
- CHRNB1 (cholinergic receptor nicotinic beta 1 subunit)
- CHRNA9 (cholinergic receptor nicotinic alpha 9 subunit)
- CHRNA1 (cholinergic receptor nicotinic alpha 1 subunit)
- CHRNA10 (cholinergic receptor nicotinic alpha 10 subunit)
- CHRNB2 (cholinergic receptor nicotinic beta 2 subunit)
- CHRNA2 (cholinergic receptor nicotinic alpha 2 subunit)
- CHRND (cholinergic receptor nicotinic delta subunit)
- EEA1 (early endosome antigen 1)
- CHRNA6 (cholinergic receptor nicotinic alpha 6 subunit)
- CHRNB3 (cholinergic receptor nicotinic beta 3 subunit)
- NOTCH1 (notch receptor 1)
- CHRNE (cholinergic receptor nicotinic epsilon subunit)
- CHRFAM7A (CHRNA7 (exons 5-10) and FAM7A (exons A-E) fusion)
- INSYN1 (inhibitory synaptic factor 1)
- CHRNG (cholinergic receptor nicotinic gamma subunit)
- CHRNB4 (cholinergic receptor nicotinic beta 4 subunit)

Complexes and other annotated entities (16):
- Muscle-type nicotinic acetylcholine receptor complex, alpha1-beta1-delta-epsilon: involved in, IEA
- Muscle-type nicotinic acetylcholine receptor complex, alpha1-beta1-delta-gamma: involved in, IEA
- Neuronal nicotinic acetylcholine receptor complex, 2xalpha4-3xbeta2: involved in, IEA
- Neuronal nicotinic acetylcholine receptor complex, 3xalpha4-2xbeta2: involved in, IEA
- Neuronal nicotinic acetylcholine receptor complex, alpha2-beta2: involved in, IEA
- Neuronal nicotinic acetylcholine receptor complex, alpha2-beta4: involved in, IEA
- Neuronal nicotinic acetylcholine receptor complex, alpha3-alpha5-beta2: involved in, IEA
- Neuronal nicotinic acetylcholine receptor complex, alpha3-alpha5-beta4: involved in, IEA
- Neuronal nicotinic acetylcholine receptor complex, alpha3-beta2: involved in, IEA
- Neuronal nicotinic acetylcholine receptor complex, alpha3-beta4: involved in, IEA
- Neuronal nicotinic acetylcholine receptor complex, alpha4-beta4: involved in, IEA
- Neuronal nicotinic acetylcholine receptor complex, alpha6-beta4: involved in, IEA
- Neuronal nicotinic acetylcholine receptor complex, alpha7: involved in, IEA
- Neuronal nicotinic acetylcholine receptor complex, alpha7-beta2: involved in, IEA
- Neuronal nicotinic acetylcholine receptor complex, alpha9: involved in, IEA
- Neuronal nicotinic acetylcholine receptor complex, alpha9-alpha10: involved in, IEA

Further genes annotated to more specific terms (46):
ADORA1 ADORA2A AKT1 ARRB2 BEGAIN CHRNA3 CHRNA4 CHRNA7 DRD2 DRD4 GABRB3 GLRA1 GLRA2 GLRA3 GLRB GRID2 GRIK2 GRIN1 GRIN2A GRIN2B GRIN2C GRIN2D GSK3A GSK3B HCRT
INSYN2A LRRK2 MEF2C MET MPP2 NLGN3 NPAS4 NPFF P2RX1 P2RX2 P2RX3 P2RX4 P2RX5 P2RX6 P2RX7 RAB3GAP1 SLC17A7 SLC1A7 SLC29A1 SYT1 TRPV1
